Organism: Homo sapiens
Source: ChEA3 tissue library, hematopoietic
Content: genes co-expressed with the factor in samples of this tissue

Co-expressed genes (300):
TRBV5-6, ALG1L11P, DNAAF9, DGKQ, TNFSF14, AC009238.6, RPS17P13, DIRC3, BECN1, TRBJ1-1, PSMC1P11, KLF17, CFAP300, OXTR, PYGM, RP11-144O23.22, CTD-2021A8.3, KRT8P17, RP11-606P2.1, SMKR1, CICP24, SPRED3, ISL2, CCDC162P, RP11-364P2.2,
TDRD12, RP11-318C24.1, DUSP2, TRAV8-7, AC023347.2, AC011233.2, RP4-620E11.5, TCEAL1, TLR3, CPEB1, NUGGC, RP11-379J13.1, STX8, TUBA5P, CCL4, ATRNL1, AC000111.4, RP11-268P4.2, LLNLR-271C9.1, CMB9-22P13.1, DEFB123, RP1-81D8.6, HTR3C, NXT1P1, RP11-515C16.7,
RBM22P5, RP11-241F15.3, TNN, ZNF969P, AC110926.4, ZDHHC20P2, CTC-360J11.7, TNF, AP000654.5, CICP5, HNRNPA1P37, RP11-447H19.4, MPC1L, HCAR1, PLXDC1, RP11-535E8.2, FRG2FP, RIPPLY2, RP11-548K12.5, RP11-20O24.4, OAF, CTF1, PKD1L2, AC073135.3, BUD31P2,
RP11-757H14.2, RNF138P1, OR5K3, MARVELD3, ANGPT4, MRGPRX3, ZNF230, FUNDC1, SYCP2L, XCL2, AC113404.1, RP4-736I12.1, DNAH12, ARF1P1, OR5AR1, ZNF440, FAM90A14, GTF3C3, RP1-152L7.5, CCDC40, RP11-266L9.1, GS1-69O6.1, ABCB10P3, RP11-529H22.1, DCDC2,
CLDN18, RP11-64K10.1, RP11-56H7.2, CHRNA7, RP1L1, AGXT2, TEX47, PRRT2, WDR43, TIAM2, ELAPOR1, FGD5P1, TLL1, AKAP5, MS4A2, PDE4C, ZCCHC9, TRIM27, SLC25A45, YBX1P6, DRAXIN, FAM217A, GAPDHP24, AC090954.5, RP11-90P5.1,
MTND2P15, CASKIN2, CHDH, LYPD5, TMEM183AP1, ST13P14, DACT3, CYP2B6, GEMIN2, PABIR3, NARS2, PMCH, AC079355.1, RNFT2, DSEL, CDHR3, METTL21A, SLC22A11, RP4-800M22.1, RP11-1081L13.3, TGFBR3, RP11-667M19.4, RPP14, GZMH, ZIM3,
GUSBP2, RP11-343H5.4, CHRM5, SHQ1, CATSPER2P1, TTYH1, IGF1R, AP001331.1, ABCB10P1, KNOP1, SRPK1, MDS2, TACC2, KRT18P59, ENPEP, UGT2A1, SLC28A2, CTD-2012J19.2, RP11-40F6.1, RP11-366M4.15, MICC, AP4S1, C10orf95, RP11-163E9.1, RP11-617J18.1,
CA5B, HMGB3P4, C2orf92, HSPA4L, RP11-618P13.1, CNOT9, STRA6, SLC4A10, RP11-738O11.13, CSPG4P12, COX6CP6, RP11-307A17.2, OR10D5P, TEX11, EYS, STMND1, CYP4F12, HLA-S, ABCC9, IL20RB, GDAP1L1, AC018712.2, TRBJ2-4, PCDHGB6, RP11-349A22.3,
ABCC6, ACSL4, NAA10, LRRTM4, CHRM3, ELF5, KNOP1P4, PNMA2, CCDC180, TEX44, ZFP37, RP11-274B21.13, MTND4LP5, TMPRSS2, SHROOM1, RPSAP52, RP11-486A14.1, MAGEB16, SATL1, CTRC, SHANK2, MOGAT3, PCDHGA8, TCHP, HMGB3P30,
MTCL3, RP1-296G17.3, ZNF667, SPATA6L, ACTG1P17, PAQR5, CMB9-14B22.1, CTD-2192J16.15, MAP3K14, SH2D3A, SPIB, ACOT11, RP11-63K6.1, TPH1, PPIP5K1, ATP5MGL, C1QTNF6, FRMPD1, TNNT2, KRT87P, CA6, CTCFL, MOBP, RP11-332O19.2, CA5A,
MS4A10, LINC00674, RNF207, GALNT9, RABL2B, RP11-419C19.3, FAM227A, PDZD2, TYRO3, ZCWPW2, GAPDHP21, IL17RD, RP11-33B1.1, NLRP2B, NOS1, IQANK1, ZNF724, RP11-1006G14.5, ARHGEF4, EMC3-AS1, CRIPTO3, EEF1A1P13, PRELP, ADAMTS4, TRPM3,
RP11-231P20.2, ANKS4B, ZDHHC11B, MUC20, ARHGAP25, HHIPL1, RPL7P9, LRRC49, CFAP74, CLCN2, HCN1, SVOP, CYP4F8, RP11-286N22.8, RP1-76C18.1, NPFFR1, CCDC160, PDILT, CLCN6, KCNJ5, RP11-762H8.2, PDHB, LGI1, ANKRD36B, HMGN2P17

Transcription factor: PRDM9 (PR/SET domain 9)
